Organism: Homo sapiens
Source: miEAA, miRPathDB GO Cellular component mature

microRNAs (2):
hsa-miR-152-3p, hsa-miR-148a-3p

microRNA set: sorting endosome
